Organism: Homo sapiens
Source: DSigDB
Evidence: ChEMBL activity

Targets (3):
- CYP1A2 (cytochrome P450 family 1 subfamily A member 2): AC50 251.19 nM
- CYP3A4 (cytochrome P450 family 3 subfamily A member 4): AC50 1258.93 nM; Potency 1258.9 nM
- HSD17B10 (hydroxysteroid 17-beta dehydrogenase 10): Potency 31622.8 nM

Compound: RU-24969
